Organism: Homo sapiens
Source: miEAA, GO Annotations indirect mature

microRNAs (29):
hsa-miR-122-5p hsa-miR-4430 hsa-miR-6879-3p hsa-miR-143-5p hsa-miR-500b-3p hsa-miR-504-3p hsa-miR-600 hsa-miR-6126 hsa-miR-10a-5p hsa-miR-3620-3p hsa-miR-6720-5p hsa-miR-3135b hsa-miR-218-5p hsa-miR-4493 hsa-miR-6512-3p hsa-miR-3652 hsa-miR-339-5p hsa-miR-296-3p hsa-miR-5581-5p hsa-miR-10b-5p hsa-miR-455-3p hsa-miR-92a-3p hsa-miR-4738-5p hsa-miR-4297 hsa-miR-124-3p
hsa-miR-605-3p hsa-miR-5582-5p hsa-miR-6770-5p hsa-miR-6773-3p

microRNA set: positive regulation of TRAIL production (GO:0032759)
